Gene list: cellular response to unfolded protein (GO:0034620)
Species: Drosophila melanogaster
Database: FlyEnrichr library GO Biological Process GeneRIF Predicted zscore
Set type: genes predicted for the term from their co-expression with genes already linked to it

Genes (85):
- gammaCOP (Coat Protein (coatomer) gamma)
- Madm (MLF1-adaptor molecule)
- MTF-1 (Metal response element-binding Transcription Factor-1)
- Cdc42 (Cell division cycle 42)
- Pi3K92E (Phosphatidylinositol 3-kinase 92E)
- LKRSDH (Lysine ketoglutarate reductase/saccharopine dehydrogenase)
- Swip-1 (Swiprosin-1)
- LanB2 (Laminin B2)
- Pngl (PNGase-like)
- Pvf2 (PDGF- and VEGF-related factor 2)
- p38a (p38a MAP kinase)
- pnt (pointed)
- step (steppke)
- cpb (capping protein beta)
- dos (daughter of sevenless)
- SREBP (Sterol regulatory element binding protein)
- Akt (Akt kinase)
- MAPk-Ak2 (MAP kinase activated protein-kinase-2)
- ush (u-shaped)
- spi (spitz)
- l(2)gd1 (lethal (2) giant discs 1)
- scf (supercoiling factor)
- Hnf4 (Hepatocyte nuclear factor 4)
- Sec6 (Secretory 6)
- PPO3 (Prophenoloxidase 3)
- mst (misato)
- Pvr (PDGF- and VEGF-receptor related)
- dl (dorsal)
- S6k (Ribosomal protein S6 kinase)
- Rip11 (Rab11 interacting protein)
- JhI-21 (Juvenile hormone Inducible-21)
- ImpL2 (Ecdysone-inducible gene L2)
- Gale (UDP-galactose 4'-epimerase)
- spz (spatzle)
- loco (locomotion defects)
- yata (yata)
- Ero1L (Endoplasmic reticulum oxidoreductin-1-like)
- Xrp1 (Xrp1)
- Arp3 (Actin-related protein 3)
- egr (eiger)
- Rab6 (Rab6)
- GM130 (Golgi matrix protein 130 kD)
- puc (puckered)
- Hipk (Homeodomain interacting protein kinase)
- Pat1 (Protein interacting with APP tail-1)
- Hrs (Hepatocyte growth factor regulated tyrosine kinase substrate)
- Myo31DF (Myosin 31DF)
- sau (sauron)
- pes (peste)
- cpa (capping protein alpha)
- Jra (Jun-related antigen)
- Manf (Mesencephalic astrocyte-derived neurotrophic factor)
- Sar1 (Secretion-associated Ras-related 1)
- Moe (Moesin)
- Dp1 (Dodeca-satellite-binding protein 1)
- mys (myospheroid)
- C1GalTA (Core 1 Galactosyltransferase A)
- Strica (Ser/Thr-rich caspase)
- RhoGAP18B (Rho GTPase activating protein at 18B)
- stac (staccato)
- raw (raw)
- Exo84 (Exocyst 84)
- sqh (spaghetti squash)
- Pak3 (Pak3)
- AGO2 (Argonaute 2)
- RNaseZ (Ribonuclease Z)
- pnr (pannier)
- pigs (pickled eggs)
- sktl (skittles)
- kuz (kuzbanian)
- Opa1 (Optic atrophy 1)
- Tis11 (Tis11 zinc finger protein)
- Sara (Smad anchor for receptor activation)
- Grasp65 (Grasp65)
- Vps16A (Vacuolar protein sorting 16A)
- SCAR (SCAR)
- Yif1 (Yip1-interacting factor 1)
- Rab11 (Rab11)
- AlaRS (Alanyl-tRNA synthetase)
- zfh1 (Zn finger homeodomain 1)
- CDase (Ceramidase)
- parvin (parvin)
- kay (kayak)
- Syb (Synaptobrevin)
- kibra (kibra)
